histone H2AK15 ubiquitin ligase activity
Macaca mulatta, Gene Ontology annotations

Catalysis of the transfer of a ubiquitin molecule to histone 2A at the lysine-15 residue.

Identifier: GO:0140858
Synonyms: histone ubiquitin ligase activity (H2A-K15 specific)
Parent terms: is a histone H2A ubiquitin ligase activity
Aspect: molecular function
Evidence codes: IEA electronic annotation

Genes annotated directly (1):
- RNF168 (ring finger protein 168): enables, IEA
